abnormal lysosome physiology
Mus musculus, Mouse Genome Informatics, Mammalian Phenotype annotations of single-gene genotypes

ability of lysosomes to produce enzymes necessary for digestion of exogenous material is impaired

Identifier: MP:0003172
Parent terms: is a abnormal intracellular organelle physiology
Child terms with annotated genes: decreased lysosomal enzyme secretion (7); increased lysosomal enzyme secretion (5); lysosomal protein accumulation (16)

Genes whose perturbation gives this phenotype (36):
- Galns (galactosamine (N-acetyl)-6-sulfatase): Galns<tm1Toma>/Galns<tm1Toma> PMID:14583446
- Zfyve26 (zinc finger, FYVE domain containing 26): Zfyve26<tm1.1Cahb>/Zfyve26<tm1.1Cahb> PMID:24367272
- Atp13a2 (ATPase type 13A2): Atp13a2<tm1.2Wtd>/Atp13a2<tm1.2Wtd> PMID:25855184
- Bloc1s2 (biogenesis of lysosomal organelles complex-1, subunit 2): Bloc1s2<tm1Wli>/Bloc1s2<tm1Wli> PMID:27719760
- Neu4 (sialidase 4): Neu4<tm1Avps>/Neu4<tm1Avps> PMID:18270209
- Ap5z1 (adaptor-related protein complex 5, zeta 1 subunit): Ap5z1<tm1(KOMP)Wtsi>/Ap5z1<tm1(KOMP)Wtsi> PMID:30930081
- Tpcn2 (two pore segment channel 2): Tpcn2<em1Lwbch>/Tpcn2<em1Lwbch> PMID:36641477; Tpcn2<em1Lwbch>/Tpcn2<+> PMID:36641477
- Tpp1 (tripeptidyl peptidase I): Tpp1<tm1Plob>/Tpp1<tm1Plob> PMID:15483130; Tpp1<tm1Plob>/Tpp1<tm1Plob> PMID:18343701; Tpp1<tm1.1Plob>/Tpp1<tm1.1Plob> PMID:18343701; 1 more
- Gns (glucosamine (N-acetyl)-6-sulfatase): Gns<tm1e(EUCOMM)Hmgu>/Gns<tm1e(EUCOMM)Hmgu> PMID:28334745
- Litaf (LPS-induced TN factor): Litaf<tm1.1Cwc>/Litaf<tm1.1Cwc> PMID:23576546; Litaf<tm1.1Cwc>/Litaf<+> PMID:23576546; Litaf<tm1.2Cwc>/Litaf<tm1.2Cwc> PMID:23576546
- skc9: skc9/skc9 PMID:12955145
- Bloc1s6 (biogenesis of lysosomal organelles complex-1, subunit 6, pallidin): Bloc1s6<pa>/Bloc1s6<pa> PMID:7089489
- Tmem127 (transmembrane protein 127): Tmem127<tm1.1Pdah>/Tmem127<tm1.1Pdah> PMID:24334765
- Bloc1s3 (biogenesis of lysosomal organelles complex-1, subunit 3): Bloc1s3<rp>/Bloc1s3<rp> PMID:7089489
- Ids (iduronate 2-sulfatase): Ids<tm1Muen>/Y PMID:17876721; Ids<tm1Dkji>/Y PMID:20652491; Ids<tm1Dkji>/Y PMID:22847837
- Cryba1 (crystallin, beta A1): Cryba1<tm1a(EUCOMM)Hmgu>/Cryba1<tm1a(EUCOMM)Hmgu> PMID:26863613
- Spg11 (SPG11, spatacsin vesicle trafficking associated): Spg11<Gt(EUCE0085f05)Hmgu>/Spg11<Gt(EUCE0085f05)Hmgu> PMID:26284655
- Igf2r (insulin-like growth factor 2 receptor): Igf2r<tm1Wag>/Igf2r<+> PMID:7984240; Igf2r<tm1Wag>/Igf2r<tm1Wag> PMID:7984240
- Slc29a3 (solute carrier family 29 (nucleoside transporters), member 3): Slc29a3<tm1Lex>/Slc29a3<tm1Lex> PMID:22174130
- Npc1 (NPC intracellular cholesterol transporter 1): Npc1<m1N>/Npc1<m1N> PMID:24391715
- Ncoa7 (nuclear receptor coactivator 7): Ncoa7<em1Pelo>/Ncoa7<em1Pelo> PMID:33340069
- Rab7 (RAB7, member RAS oncogene family): Rab7<em2Rwb>/Rab7<+> PMID:37878717
- skc10: skc10/skc10 PMID:12955145
- Clcn7 (chloride channel, voltage-sensitive 7): Clcn7<tm2Tjj>/Clcn7<tm2Tjj> PMID:19661288; Clcn7<tm4.1Tjj>/Clcn7<tm4.1Tjj> PMID:20430974; Clcn7<tm5.1Tjj>/Clcn7<tm5.1Tjj> PMID:24820037
- Gnptab (N-acetylglucosamine-1-phosphate transferase, alpha and beta subunits): Gnptab<tm1Kkol>/Gnptab<tm1Kkol> PMID:24127423
- Dync1li1 (dynein cytoplasmic 1 light intermediate chain 1): Dync1li1<m1Emcf>/Dync1li1<m1Emcf> PMID:21471385
- Smcr8 (Smith-Magenis syndrome chromosome region, candidate 8 homolog (human)): Smcr8<tm1(KOMP)Vlcg>/Smcr8<tm1(KOMP)Vlcg> PMID:27617292; Smcr8<tm1.1(KOMP)Vlcg>/Smcr8<tm1.1(KOMP)Vlcg> PMID:27617292; Smcr8<em1Btlr>/Smcr8<em1Btlr> PMID:30442666
- Hps1 (HPS1, biogenesis of lysosomal organelles complex 3 subunit 1): Hps1<ep>/Hps1<ep> PMID:7089489
- Vti1b (vesicle transport through interaction with t-SNAREs 1B): Vti1b<tm1Gfvm>/Vti1b<tm1Gfvm> PMID:12861006
- skc12: skc12/skc12 PMID:12955145
- Tmem175 (transmembrane protein 175): Tmem175<em1Dren>/Tmem175<em1Dren> PMID:33505021; Tmem175<em3Dren>/Tmem175<em3Dren> PMID:33505021; Tmem175<em3Dren>/Tmem175<+> PMID:33505021; 3 more
- Arsb (arylsulfatase B): Arsb<m1J>/Arsb<m1J>
- Lyst (lysosomal trafficking regulator): Lyst<bg>/Lyst<bg> PMID:7089489
- skc6: skc6/skc6 PMID:12955145
- Arsk (arylsulfatase K): Arsk<tm1b(KOMP)Wtsi>/Arsk<tm1b(KOMP)Wtsi> PMID:32856704
- Manba (mannosidase, beta A, lysosomal): Manba<tm1Khf>/Manba<tm1Khf> PMID:16377659

Further genes annotated to more specific terms (16):
- M6pr (mannose-6-phosphate receptor, cation dependent)
- Ap3b1 (adaptor-related protein complex 3, beta 1 subunit)
- Clcn6 (chloride channel, voltage-sensitive 6)
- Sc5d (sterol-C5-desaturase)
- Arsg (arylsulfatase G)
- Lgmn (legumain)
- Bloc1s5 (biogenesis of lysosomal organelles complex-1, subunit 5, muted)
- Hps4 (HPS4, biogenesis of lysosomal organelles complex 3 subunit 2)
- Plekhm1 (pleckstrin homology and RUN domain containing M1)
- Idua (iduronidase, alpha-L)
- Bloc1s4 (biogenesis of lysosomal organelles complex-1, subunit 4, cappuccino)
- Nagpa (N-acetylglucosamine-1-phosphodiester alpha-N-acetylglucosaminidase)
- Washc4 (WASH complex subunit 4)
- C9orf72 (C9orf72, member of C9orf72-SMCR8 complex)
- Ctsd (cathepsin D)
- Ap3d1 (adaptor-related protein complex 3, delta 1 subunit)
